Organism: Homo sapiens
Source: Gene Ontology annotations
Aspect: cellular component
Evidence codes: IDA direct assay; IMP mutant phenotype

Genes annotated directly (2):
- MAU2 (MAU2 sister chromatid cohesion factor): part of, IDA PMID:16682347; IMP PMID:16802858
- NIPBL: part of, IDA PMID:16682347

GO term: SMC loading complex
A protein complex required for the loading of a structural maintenance of chromosome (SMC) complex, such as cohesin, condensin or SMC5/SMC6, onto DNA. Appears to be eukaryotically conserved.
Identifier: GO:0032116
Parent terms: is a nuclear protein-containing complex
Child terms with annotated genes: Scc2-Scc4 cohesin loading complex (2)
